Relations of Homo sapiens GSPT1 in curated interaction databases, through Pathway Commons

GSPT1 interacts with ABCE1 (BioGRID) [PMID 25659154, 35271311]; ACTN1 (BioGRID) [PMID 35271311]; ADRM1 (BioGRID) [PMID 35831314]; ARF6 (IntAct) [PMID 17353931]; ARHGAP23 (IntAct/BioGRID) [PMID 32203420]; ARHGAP24 (BioGRID) [PMID 36168627]; ARMC8 (BioGRID) [PMID 35271311]; ASCC1 (BioGRID) [PMID 35271311]; ASCC3 (BioGRID) [PMID 35271311]; ATG7 (BioGRID) [PMID 22863883]; ATP6V1C1 (BioGRID) [PMID 22863883]; ATXN1 (IntAct/BioGRID/HPRD) [PMID 16713569, 25959826]; ATXN2 (BioGRID) [PMID 35271311]; BAP1 (BioGRID) [PMID 35446349]; BCAR3 (IntAct) [PMID 17353931]; BECN1 (IntAct/BioGRID) [PMID 20562859]; BIRC2 (BioGRID/HPRD) [PMID 12865429]; BIRC3 (BioGRID/HPRD) [PMID 12865429, 30948266]; CAPZB (BioGRID) [PMID 35831314]; CARM1 (BioGRID) [PMID 35831314]; CASC3 (BioGRID) [PMID 35271311]; CCNF (BioGRID) [PMID 36114006]; CCT2 (BioGRID) [PMID 22939629]; CCT8 (BioGRID) [PMID 35831314]; CDH1 (BioGRID) [PMID 25468996].
GSPT1 interacts with CFTR (IntAct) [PMID 36012204]; CHRM4 (IntAct/BioGRID) [PMID 28514442, 33961781]; COPE (BioGRID) [PMID 27684187]; CPSF6 (BioGRID) [PMID 35831314]; CRBN (BioGRID) [PMID 27338790]; CSDE1 (BioGRID) [PMID 35831314]; CTPS1 (BioGRID) [PMID 35271311]; CTTN (BioGRID) [PMID 22863883]; DCAF15 (BioGRID) [PMID 31452512]; DDB1 (BioGRID) [PMID 27338790, 35831314]; DHX16 (BioGRID) [PMID 22939629]; DHX29 (BioGRID) [PMID 35271311]; DHX30 (BioGRID) [PMID 35271311]; DHX9 (BioGRID) [PMID 35271311]; DLST (BioGRID) [PMID 35831314]; DNAJA1 (BioGRID) [PMID 35831314]; DNTTIP1 (BioGRID) [PMID 35271311]; DPPA4 (BioGRID) [PMID 26687479]; DRG1 (BioGRID) [PMID 35271311]; DYNC1H1 (BioGRID) [PMID 35831314]; DYNC1I2 (BioGRID) [PMID 35831314]; DYNC1LI1 (BioGRID) [PMID 35831314]; DYNC1LI2 (BioGRID) [PMID 35831314]; EEF2 (BioGRID) [PMID 26344197]; EFTUD2 (BioGRID) [PMID 28515276, 35271311].
GSPT1 interacts with EGFR (IntAct/BioGRID) [PMID 35384245]; EGLN3 (BioGRID) [PMID 26972000]; EIF2S1 (BioGRID) [PMID 35271311]; EIF2S2 (BioGRID) [PMID 35271311]; EIF2S3 (BioGRID) [PMID 35271311]; EIF3A (BioGRID) [PMID 35271311]; EIF3B (BioGRID) [PMID 35271311]; EIF3C (BioGRID) [PMID 35271311]; EIF3CL (BioGRID) [PMID 35271311]; EIF3D (BioGRID) [PMID 35271311]; EIF3E (BioGRID) [PMID 35271311]; EIF3F (BioGRID) [PMID 35271311]; EIF3G (BioGRID) [PMID 35271311]; EIF3H (BioGRID) [PMID 35271311]; EIF3I (BioGRID) [PMID 35271311]; EIF3K (BioGRID) [PMID 35271311]; EIF3L (BioGRID) [PMID 35271311]; EIF3M (BioGRID) [PMID 35271311]; EIF4A1 (BioGRID) [PMID 35271311]; EIF4B (BioGRID) [PMID 26344197, 35831314]; EIF4E (BioGRID) [PMID 35271311]; EIF4G1 (BioGRID) [PMID 35271311]; EIF4G3 (BioGRID) [PMID 35271311]; ELAVL1 (BioGRID) [PMID 19322201, 35271311]; ELOB (BioGRID) [PMID 35831314].
GSPT1 interacts with ESR2 (IntAct) [PMID 21182203]; ETF1 (IntAct/BioGRID/HPRD) [PMID 9712840, 9928949, 18256688, 23091004, 24335085, 29395067 and 2 more]; FAM50A (BioGRID) [PMID 35271311]; FAU (BioGRID) [PMID 35271311]; FOXO1 (BioGRID) [PMID 36964488]; GABARAPL2 (IntAct) [PMID 17353931]; GBF1 (BioGRID) [PMID 31519766]; GEM (IntAct/BioGRID) [PMID 30833792]; GEMIN5 (BioGRID) [PMID 35831314]; GFRA1 (BioGRID) [PMID 35831314]; GLUD1 (BioGRID) [PMID 35271311]; GNL3 (BioGRID) [PMID 35271311]; GNS (BioGRID) [PMID 35831314]; GOLGA4 (BioGRID) [PMID 35831314]; GSPT2 (IntAct/BioGRID/HPRD) [PMID 9712840, 22863883, 28514442, 33961781, 35271311]; GTF2E2 (BioGRID) [PMID 33961781]; H1-10 (BioGRID) [PMID 35271311]; HEATR6 (BioGRID) [PMID 35831314]; HINFP (BioGRID) [PMID 17577209]; HLA-B (IntAct) [PMID 17353931]; HNF4A (BIND) [PMID 14988562]; HNRNPA1 (BioGRID) [PMID 35271311]; HNRNPAB (BioGRID) [PMID 35271311]; HNRNPDL (BioGRID) [PMID 35271311]; HNRNPF (BioGRID) [PMID 35831314].
GSPT1 interacts with HNRNPR (BioGRID) [PMID 35271311]; HNRNPU (BioGRID) [PMID 35271311]; HSPA1A (BioGRID) [PMID 32687490, 35831314]; HSPA1B (BioGRID) [PMID 32687490, 35831314]; HSPA4L (BioGRID) [PMID 35831314]; HSPA5 (BioGRID) [PMID 35831314]; HSPA7 (BioGRID) [PMID 32687490, 35831314]; HSPH1 (BioGRID) [PMID 35831314]; IDE (BioGRID) [PMID 22863883]; IGF2BP2 (BioGRID) [PMID 35271311]; IGF2BP3 (BioGRID) [PMID 35271311]; IKBKE (IntAct) [PMID 17353931]; ILF2 (BioGRID) [PMID 35271311]; ILF3 (BioGRID) [PMID 35271311]; IMPDH2 (BioGRID) [PMID 35831314]; IPO5 (BioGRID) [PMID 35831314]; IQGAP1 (BioGRID) [PMID 35831314]; KEAP1 (BioGRID) [PMID 35271311]; KIF2A (BioGRID) [PMID 35831314]; KIF5B (BioGRID) [PMID 35831314]; KLC1 (BioGRID) [PMID 35831314]; KRAS (BioGRID) [PMID 27684187]; KTN1 (BioGRID) [PMID 35271311]; LARP1 (BioGRID) [PMID 35271311, 35831314]; LIG1 (BioGRID) [PMID 35831314].
GSPT1 interacts with LRIF1 (IntAct) [PMID 23542155]; LRPPRC (BioGRID) [PMID 35831314]; LRRK2 (IntAct) [PMID 31046837]; LUC7L2 (BioGRID) [PMID 35831314]; MAFB (BioGRID) [PMID 31822558]; MAP4 (BioGRID) [PMID 35831314]; MAPT (IntAct) [PMID 35063084]; MARK2 (BioGRID) [PMID 35271311]; MCC (IntAct) [PMID 17353931]; MCM3 (BioGRID) [PMID 35831314]; MCM5 (BioGRID) [PMID 26344197]; MCMBP (BioGRID) [PMID 35831314]; MKRN1 (BioGRID) [PMID 31640799]; MOB3C (BioGRID) [PMID 37536630]; MTDH (BioGRID) [PMID 35271311]; MYC (BioGRID) [PMID 29467282, 35013218]; MYCN (BioGRID) [PMID 35013218]; MYH9 (BioGRID) [PMID 35831314]; NAPA (BioGRID) [PMID 35831314]; NCBP1 (BioGRID) [PMID 35831314]; NKRF (BioGRID) [PMID 35271311]; NR2C2 (BioGRID) [PMID 30463901]; NTRK1 (BioGRID) [PMID 25921289]; NUFIP2 (BioGRID) [PMID 35271311]; OGA (BioGRID) [PMID 35831314].
GSPT1 interacts with PABPC1 (IntAct/BioGRID/HPRD) [PMID 10358005, 14685257, 18256688, 20418951, 26344197, 35271311]; PABPC4 (BioGRID) [PMID 26344197, 35271311]; PABPC4L (BioGRID) [PMID 35271311]; PAIP1 (BioGRID) [PMID 35271311]; PAN2 (BioGRID) [PMID 35271311]; PAN3 (BioGRID) [PMID 35271311]; PBK (BioGRID) [PMID 35831314]; PCNA (IntAct) [PMID 26030842]; PDLIM5 (BioGRID) [PMID 35831314]; PI4KB (BioGRID) [PMID 35831314]; PIH1D1 (BioGRID) [PMID 28515276]; PIK3R1 (IntAct/BioGRID) [PMID 21988832]; PINK1 (BioGRID) [PMID 31300519]; PLEKHA4 (BioGRID) [PMID 31091453]; PPM1G (BioGRID) [PMID 35271311]; PPP1CA (BioGRID) [PMID 35831314]; PPP1CB (BioGRID) [PMID 35831314]; PPP2R1A (BioGRID) [PMID 35831314]; PRDX4 (BioGRID) [PMID 35831314]; PRKAB1 (IntAct) [PMID 17353931]; PRKAR2A (BioGRID) [PMID 35271311]; PRKCA (BioGRID) [PMID 35831314]; PRKCI (BioGRID) [PMID 35831314]; PRKN (BioGRID) [PMID 35256949, 35509820, 35987950]; PROSER2 (BioGRID) [PMID 33961781].
GSPT1 interacts with PRRC2A (BioGRID) [PMID 35271311]; PSMB7 (BioGRID) [PMID 35831314]; PSMC5 (BioGRID) [PMID 35831314]; PSMD10 (BioGRID) [PMID 35831314]; PSMD11 (BioGRID) [PMID 35831314]; PSMD12 (BioGRID) [PMID 35831314]; PSMD13 (BioGRID) [PMID 35831314]; PSMD3 (BioGRID) [PMID 35831314]; PSMD6 (BioGRID) [PMID 35831314]; RACK1 (BioGRID) [PMID 35271311]; RBM4 (BioGRID) [PMID 35271311]; RBM8A (BioGRID) [PMID 19417104, 35831314]; RCOR1 (BioGRID) [PMID 35831314]; RDX (BioGRID) [PMID 22863883]; RMC1 (IntAct/BioGRID) [PMID 33144569]; RNASEL (BIND) [PMID 15908960]; RNF213 (BioGRID) [PMID 35831314]; RNH1 (BioGRID) [PMID 35831314]; RPAP3 (BioGRID) [PMID 35831314]; RPL10 (BioGRID) [PMID 35271311]; RPL10A (BioGRID) [PMID 35271311]; RPL11 (BioGRID) [PMID 35271311]; RPL13 (BioGRID) [PMID 35271311]; RPL13A (BioGRID) [PMID 35271311]; RPL14 (BioGRID) [PMID 35271311].
GSPT1 interacts with RPL17 (BioGRID) [PMID 35271311]; RPL19 (BioGRID) [PMID 35271311]; RPL21 (BioGRID) [PMID 35271311]; RPL22 (BioGRID) [PMID 35271311]; RPL23A (BioGRID) [PMID 35271311]; RPL24 (BioGRID) [PMID 35271311]; RPL26L1 (BioGRID) [PMID 35271311]; RPL27 (BioGRID) [PMID 35271311]; RPL27A (BioGRID) [PMID 35271311]; RPL3 (BioGRID) [PMID 35271311]; RPL30 (BioGRID) [PMID 35271311]; RPL31 (BioGRID) [PMID 35271311]; RPL32 (BioGRID) [PMID 35271311]; RPL34 (BioGRID) [PMID 35271311]; RPL35 (BioGRID) [PMID 35271311]; RPL36 (BioGRID) [PMID 35271311]; RPL38 (BioGRID) [PMID 35271311]; RPL39 (BioGRID) [PMID 35271311]; RPL4 (BioGRID) [PMID 35271311]; RPL6 (BioGRID) [PMID 35271311]; RPL7A (BioGRID) [PMID 35271311]; RPL8 (BioGRID) [PMID 35271311]; RPL9 (BioGRID) [PMID 35271311]; RPL9P7 (BioGRID) [PMID 35271311]; RPL9P8 (BioGRID) [PMID 35271311].
GSPT1 interacts with RPLP0 (BioGRID) [PMID 35271311]; RPLP1 (BioGRID) [PMID 35271311]; RPLP2 (BioGRID) [PMID 35271311]; RPS11 (BioGRID) [PMID 35271311]; RPS12 (BioGRID) [PMID 35271311]; RPS13 (BioGRID) [PMID 35271311]; RPS14 (BioGRID) [PMID 35271311]; RPS15 (BioGRID) [PMID 35271311]; RPS15A (BioGRID) [PMID 35271311]; RPS16 (BioGRID) [PMID 35271311]; RPS17 (BioGRID) [PMID 35271311]; RPS18 (BioGRID) [PMID 35271311]; RPS19 (BioGRID) [PMID 35271311]; RPS2 (BioGRID) [PMID 35271311]; RPS20 (BioGRID) [PMID 35271311, 35831314]; RPS21 (BioGRID) [PMID 35271311]; RPS23 (BioGRID) [PMID 35271311]; RPS24 (BioGRID) [PMID 35271311]; RPS25 (BioGRID) [PMID 35271311]; RPS26 (BioGRID) [PMID 35271311]; RPS27 (BioGRID) [PMID 35271311]; RPS27L (BioGRID) [PMID 35271311]; RPS28 (BioGRID) [PMID 35271311]; RPS3 (BioGRID) [PMID 35271311]; RPS3A (BioGRID) [PMID 35271311].
GSPT1 interacts with RPS4X (BioGRID) [PMID 35271311]; RPS5 (BioGRID) [PMID 35271311]; RPS6 (BioGRID) [PMID 35271311]; RPS7 (BioGRID) [PMID 35271311]; RPS8 (BioGRID) [PMID 35271311]; RPSA (BioGRID) [PMID 35271311]; RTF1 (BioGRID) [PMID 22863883]; RUVBL1 (BioGRID) [PMID 26344197]; RUVBL2 (BioGRID) [PMID 35831314]; SAP18 (IntAct) [PMID 17353931]; SAP30L (BioGRID) [PMID 35271311]; SEC23IP (BioGRID) [PMID 35831314]; SERBP1 (BioGRID) [PMID 35271311]; SLK (BioGRID) [PMID 35831314]; SMG1 (BioGRID) [PMID 16452507, 35831314]; SMS (BioGRID) [PMID 35831314]; SNW1 (IntAct/BioGRID) [PMID 20467437]; SNX1 (BioGRID) [PMID 26344197]; SNX2 (BioGRID) [PMID 22863883]; SPTAN1 (BioGRID) [PMID 22939629]; SRP54 (BioGRID) [PMID 35271311]; SRP68 (BioGRID) [PMID 35271311]; SRP72 (BioGRID) [PMID 35271311]; SRPRB (BioGRID) [PMID 35271311]; SRSF3 (BioGRID) [PMID 35831314].
GSPT1 interacts with SSR1 (BioGRID) [PMID 35271311]; SSR4 (BioGRID) [PMID 35271311]; STAU1 (BioGRID) [PMID 30948266, 35271311, 36232890]; STIP1 (BioGRID) [PMID 33239621]; SYNCRIP (BioGRID) [PMID 35271311]; TAF1 (BIND) [PMID 12808131]; TIFAB (IntAct) [PMID 32101751]; TIPARP (BioGRID) [PMID 35439318]; TMEM184A (BioGRID) [PMID 33961781]; TNFRSF10D (IntAct) [PMID 17353931]; TP53 (IntAct/BioGRID) [PMID 32807901, 34591612]; TRAF6 (IntAct) [PMID 17353931]; TRIM25 (BioGRID) [PMID 29117863]; TRIM28 (BioGRID) [PMID 35831314]; TRIM33 (BioGRID) [PMID 35831314]; TRIM67 (BioGRID) [PMID 36215168]; U2AF2 (BioGRID) [PMID 35831314]; U2SURP (BioGRID) [PMID 35271311]; UBE2M (BioGRID) [PMID 28581483]; UBR5 (BioGRID) [PMID 21726813]; UPF1 (IntAct/BioGRID) [PMID 16452507, 18256688, 18423202, 19417104, 35271311, 35831314]; UPF2 (BioGRID) [PMID 35271311]; USP10 (BioGRID) [PMID 35271311]; USP15 (BioGRID) [PMID 34583995]; VBP1 (IntAct/BioGRID) [PMID 28514442, 33961781].
GSPT1 interacts with VCP (BioGRID) [PMID 35562734]; VHL (IntAct) [PMID 17353931]; WASHC1 (BioGRID) [PMID 35271311]; WDR5 (BioGRID) [PMID 35831314]; XIAP (IntAct/BioGRID/HPRD) [PMID 12865429, 26172506]; XPO1 (BioGRID) [PMID 26673895]; ZFR (BioGRID) [PMID 35271311]; ZRANB1 (BioGRID) [PMID 35944360].
GSPT1 is in a complex with ETF1 (IntAct/CORUM) [PMID 14681455, 16452507, 16914449, 19417105, 19906736, 24335085]; SMG1 (CORUM) [PMID 16452507]; UPF1 (CORUM) [PMID 16452507].